Organism: Homo sapiens
Source: Harmonizome dataset DISEASES Text-mining Gene-Disease Association Evidence Scores
Set type: disease
Association: gene-disease associations from automated text-mining of biomedical literature
Measurement: association by text-mining

Genes (35):
- HSF4 (heat shock transcription factor 4)
- NR2F6 (nuclear receptor subfamily 2 group F member 6)
- PDZD11 (PDZ domain containing 11)
- PATE1 (prostate and testis expressed 1)
- HTRA3 (HtrA serine peptidase 3)
- HM13 (histocompatibility minor 13)
- COCH (cochlin)
- CTNS (cystinosin, lysosomal cystine transporter)
- OR10K1 (olfactory receptor family 10 subfamily K member 1)
- NBPF10 (NBPF member 10)
- A1BG (alpha-1-B glycoprotein)
- TLR5 (toll like receptor 5)
- TLR2 (toll like receptor 2)
- LARS1 (leucyl-tRNA synthetase 1)
- IL7 (interleukin 7)
- OR4F29 (olfactory receptor family 4 subfamily F member 29)
- MMUT (methylmalonyl-CoA mutase)
- PGRMC1 (progesterone receptor membrane component 1)
- IL7R (interleukin 7 receptor)
- TLR4 (toll like receptor 4)
- CD163 (CD163 molecule)
- PER2 (period circadian regulator 2)
- HMGA2 (high mobility group AT-hook 2)
- FLNA (filamin A)
- BMP2 (bone morphogenetic protein 2)
- PER1 (period circadian regulator 1)
- MLANA (melan-A)
- CD22 (CD22 molecule)
- TLR9 (toll like receptor 9)
- CD4 (CD4 molecule)
- LYZ (lysozyme)
- CD79A (CD79a molecule)
- IL1B (interleukin 1 beta)
- TFRC (transferrin receptor)
- ELANE (elastase, neutrophil expressed)

Set: chronic purulent otitis media
A suppurative otitis media which is persistent and long-lasting. (Human Disease Ontology, DOID_14247)
